Organism: Homo sapiens
Source: Harmonizome dataset DGIdb Drug Targets 2026
Set type: drug
Association: protein-drug associations by data aggregation and curation
Measurement: association by data aggregation

Genes (20):
GRIK2, GRIA2, CHRNA4, GABRA4, GABRA6, CHRNA7, GABRA3, GABRA2, GABRA5, GABRA1, GABRG3, GABRQ, GABRG1, GABRE, GABRD, GABRB3, GABRB1, GABRG2, GABRP, GABRB2

Gene list: TALBUTAL
Link: https://dgidb.org/results?searchType=drug&searchTerms=TALBUTAL
